Organism: Homo sapiens
Source: Harmonizome dataset CCLE Cell Line Gene Expression Profiles
Set type: cell line
Association: gene-cell line associations by differential expression of gene across cell lines
Measurement: gene expression by microarray

High expression (992):
CSF3R, FLT4, CFP, GPR62, NFRKB, DDO, DLGAP3, TREML1, PTPRCAP, OPRL1, MGRN1, TMIGD2, ZDHHC24, INKA1, RAB11FIP3, GRK2, CCDC61, MED12, GRIK5, TRIM65, MPND, TYROBP, CDS2, EML3, DFFB,
SMIM24, GIPC3, MACROH2A1, NOP53, P2RY8, ACSS1, SLC37A4, QARS, GFI1, NRXN2, FARSA, ARRB1, MYOZ3, PTRHD1, ADCY3, VPS11, RTN4R, RPS6KA4, ZNF852, SYNGR1, ZSWIM3, LGALS9, MATK, PTGIR, DEAF1,
ICAM3, ZNF70, C3orf80, OR2B3, CHMP6, TRIM46, SART1, DPAGT1, KCNJ5-AS1, STAB1, CIB3, PADI4, CAPN11, ANGPTL6, POLR1A, FBXW9, ADGRE2, PATZ1, MAPKAPK3, ROBO4, NPAP1, NCAPD3, RPS3, VSTM1, NLRX1,
AAR2, LYRM4, VPS26B, MAN2B1, LTC4S, NLE1, DOK1, PTDSS1, SLC66A2, TTC31, MFNG, INTS9, MIDEAS, BUD13, ZBTB3, CPT1A, FLI1, IMPDH2, AIP, CFAP68, FAM171A1, LOC100505711, RUNX1, CD34, CTSW,
LST1, RELT, ZNF496, GIT1, DYM, IRGM, RXFP3, SNAI3, GGT5, RASL10A, LCT, CRMA, SCAMP2, CALN1, UNC13D, SLC17A9, TBXAS1, ZC3H10, SNHG15, SRY, FGD5, ACAT1, PRSS21, RAD9A, DNAJC4,
TAF6L, HINFP, RBFA, TRIM35, TBXA2R, RGS19, BAALC-AS2, RPS19, LOC100506606, FLVCR2, C16orf54, CLEC11A, SLC9B2, UBOX5, SGF29, TTLL12, RHEX, GSDMD, BAALC, FAM24A, ORAI1, SIK3, HCST, KCNAB2, TPSAB1,
HPS6, PDE1B, DHX35, ETV6, TRPC2, MPL, CPXM1, ACE, FAH, CEACAM4, HEATR9, ETS2, SLC22A16, TAAR8, LRRC70, TAOK3, ST18, TGIF2, GYPC, RPUSD4, IVD, UXT, GPX7, CCDC63, PMCHL1,
AP5S1, COQ8A, SIPA1, CLDN10, SPN, FAM216B, RPL14, MYLK2, DIAPH1, ARFGAP2, SPINK2, CYTL1, SLC9C2, AIF1, TIGD5, NADSYN1, RPLP2, COA4, ZPR1, ANKRD13D, NRROS, CLPB, PKN1, FCN3, CIAO3,
RNF214, FAM124B, RPS11, NKAPD1, DPP3, CPSF1, PIGN, SVOPL, CHRAC1, ZSWIM1, CACNA1F, RPUSD1, RASGRP4, ATP6V0A2, TSEN54, PRDM8, RPL38, DGLUCY, GNA12, EGFL7, WRNIP1, SLC29A2, B3GNT2, TRMT1, NCR2,
NEURL2, SDK2, CASS4, VWA5B1, ARL6IP4, CDH26, IL17D, ATP2A1, SCML2, ARFGAP1, VWF, RNF220, ACTL10, GCDH, NUDT16L1, MPO, POLR1B, SLC45A3, IL18BP, LYL1, ME3, SLC16A10, DNAH1, DEPDC5, LAMTOR1,
LOC155060, MLC1, DUS3L, PPP1CA, MED28, SLC18A2, ARMC6, LOC100505718, CST7, LINC00307, KCNQ4, ABHD16B, LRCH4, ZBTB17, PIGP, PRAM1, ZGLP1, SLC24A1, KDM5B, ROBO3, CDIP1, LOC100506016, THYN1, CCNY, CLEC14A,
TLNRD1, TMCO6, EPCIP, AUNIP, RD3, HIGD2A, LOC100506882, ACSF3, CLDN5, PLCB2, ANKRD49, RPS24, SLC25A19, B3GNT8, PAAF1, HAGHL, SLC19A1, EIF2D, SMIM26, ZNF786, LOC729173, MBLAC2, SF3B2, NRGN, ARAF,
CTDP1, RBM15B, NDUFS3, ZNF747, EPB41L4A-AS1, LKAAEAR1, ADORA3, BCR, SPP2, GPATCH2L, NPHP3-AS1, PLTP, MRPL11, ARHGAP9, RALGAPA2, CRHBP, BCL2, LSM14B, MYH11, GPR12, FEM1A, JAK3, CXXC1, FDXACB1, PCED1A,
LCE2B, ARMC3, MRI1, MRTFA, HBQ1, FGF22, CD244, ATP5MG, ZNF467, PRR22, NAT10, TMEM121, SNHG8, PHLPP1, VIPAS39, TTLL1, ITM2A, ATP5MC2, CASP16P, MAPK12, ZKSCAN4, CASP12, ZNF792, ZMYM3, RPL22,
ZBED4, LOC401324, CRACR2A, KATNB1, EIF3D, MLNR, PPAN, CLNS1A, GADD45GIP1, UBA7, ACER1, PLD4, FAU, TIPE1, IGHMBP2, GPSM1, SOX14, SLC39A3, DYNLT5, RIN3, NSMAF, DAGLB, GHDC, VASH1, PFDN5,
CLC, RPL31, POLR1G, SEC14L3, NINJ2, CAPN15, RNF44, CRYBB2, R3HDM4, LOC643072, FES, VNN1, BAHD1, CIMAP2, FERMT3, ITGA2B, NEU3, KIT, BLMH, FHL3, METTL26, ARMH3, CABIN1, SMIM21, CHID1,
ZFP36L2, LGALS13, SELENOH, KCNK17, AMER1, CERS1, DENND6B, STAT5A, VSIG4, CPA3, STK32C, TNRC18, GHRHR, POLE, SPI1, ANGEL1, ITGA9, NFE2, DENND3, RUFY1, CGREF1, ZNF584, OR2C3, PLCH1, RPUSD3,
ZNF22-AS1, MARCHF10, GHRL, ZNF784, APEX1, COL24A1, SNX17, LCNL1, RPS14, PDX1, POLR3D, RIOX1, NOX3, CDT1, LRFN4, EEF1AKMT3, RAB37, BIK, MZT2A, MPI, TMEM94, PTDSS2, TBC1D10C, ELMO1, GNA15,
EIPR1, SLC43A1, GHSR, INSL3, STAT5B, HESX1, ATG16L2, MAN2C1, PDK1, GAMT, PCP2, LTA4H, NXT1, MAS1L, RHOG, IRGC, RTL10, IRF5, TRAV12-3, KRT73, ACOT11, TAF4, PFKL, RREB1, NAT9,
PPRC1, WT1, HPGDS, C1QTNF4, AP2A2, ZNF592, RASGRP2, CBL, HACD4, TMEM126A, CLEC1B, CD300LG, ICOSLG, NAT8B, ANKRD16, PLEKHG7, FAR2, OR10A3, SFXN4, APEH, TRPM2, GAK, KRTAP11-1, ZSCAN2, PRR5,
WNT1, ZNF263, SLC9A3, RAMP3, IKBKE, TRAPPC12, MEGF10, TAB1, ZNF324B, NMRAL1, ASPNAT, USP4, NPR3, POLR1H, ULK3, DLAT, ZMAT5, GFER, GTPBP3, MAX, PPP6R1, CLEC5A, ADA, GAPT, TUBGCP6,
NUDT18, PCIF1, ZNF132, LOC100505501, EMILIN1, SMYD3, DYSF, SMG9, DRC7, ZNF581, PML, ZNF521, C22orf31, SYNE3, ARFRP1, KDM8, SEC14L5, MRPS27, C3orf36, RNF26, DNPH1, ERGIC3, HHEX, ZDHHC8BP, RTEL1-TNFRSF6B,
XRRA1, VPS26C, RTF1, MACROD1, PRPF6, AKR1A1, SLC25A6, ZBTB45, GSK3A, TIE1, NBAS, CPNE1, TAS2R3, ELAC1, PSTPIP2, ADGRB1, LOC100506014, SEMA4A, PHRF1, NDUFAF3, HEMGN, ZNF696, VPS37A, TNFRSF1A, TMSB4Y,
IGLL1, SLC25A15, SHBG, MMS19, KBTBD4, TRAPPC9, MAML3, NARS2, SDR9C7, ST7-AS2, LINC01554, SNAI1, SLC25A30, CXorf58, KCNC3, REG1CP, CCAR2, ITGB2, RNF24, ZNF385C, MYL11, CD1E, CARD9, CLDN15, STYXL2,
TMEM150A, COX18, SLC29A1, DOC2A, DGAT1, TGFBRAP1, CLN6, TMEM101, DDN, GCAT, LRFN1, C8A, ABHD14A, ZNF74, ASZ1, RBM22, TMEM160, RFX2, NOD1, SLC25A42, YJU2, MAPRE2, SLC25A1, CHERP, SCARNA17,
MGST2, GEMIN5, FAM53A, TNFRSF4, TMEM221, UMODL1, ANAPC15, ARHGAP25, KDM4D, HGSNAT, KLF16, ADGRG3, SHANK3, ZNF282, FCHSD2, RPTOR, RACK1, DNAJC14, STARD8, NUMA1, SORL1, COX7A2L, KRT2, BRWD1-AS1, UBTF,
DDX41, UBA52, POP1, KRTAP9-3, EIF3L, APLN, SARS2, GPR75, FUOM, LTK, HYOU1, FAAP100, LENG9, N4BP2L1, POLL, PLG, GMIP, MYCNOS, CCDC27, RNF125, NFKB1, HEXA, ELP3, ZBTB16, TDRD9,
TSPOAP1, OR51I2, CERS2, SLC35F2, PA2G4, ZCCHC3, VWCE, SERPINB1, TAAR3P, FHIT, STRIP1, SPATA42, BTNL2, STK32B, BRF2, PHB2, RPL3, ESPNL, BCORL1, GSX1, PDIA5, FBXL19, CLCN7, PLEKHO2, CHAD,
UNG, POLD1, IBA57, MCTP2, TBX22, CUL9, HAUS4, SMARCD2, ZSCAN25, LINC00173, ELP2, SRPRA, ZNF764, NPM2, CDC20B, GALK1, CFAP161, MGC27345, SLC52A3, GP1BA, HOXB4, GTF2E1, ARHGAP22, PTGR3, DOCK2,
TREX1, MAP2K5, APLP2, SRCAP, SPNS1, PIGU, ZNF16, JRK, ITPKA, CRX, ALKBH7, PROX2, ERF, PACS1, AMPD3, PARVB, TBC1D22A, TNFSF13B, EIF4ENIF1, CRYBB1, TAL1, GCSAML, MMEL1, MPG, TMC8,
CBLN4, NAGA, IFTAP, SCN1B, NMNAT3, PLA2G2E, ALDH18A1, AKAP8, GRAMD1A, ANKRD23, ANKRD13B, ZNF689, NME4, IMP3, ABHD14B, CEBPA, C11orf21, MYH6, MBL1P, DDOST, NAA80, GATD3, COL18A1-AS1, CAMKK2, UBALD1,
CIMAP1A, TONSL, MRGPRG-AS1, OAF, AZU1, CRY2, ARMH1, MYO1H, EEF1D, LSM7, ESAM, ARRDC2, PMF1, SLC25A38, XPO5, FBXO41, SH3BGRL3, HTR3C, HSD17B11, VAV1, BLOC1S3, SCARF1, LYN, DEPTOR, SLA2,
MAPK8IP3, CCDC197, EFTUD2, EMID1, SPPL2B, TMEM25, ICAM4, UCK2, TWNK, SDS, LOC727944, OXER1, TENT5A, PRKCSH, C12orf76, APBB1IP, GTSF1, RNASE2CP, KLF1, SLC25A29, MEFV, IL17A, SMIM3, SCMH1, RARA,
LOC100499194, RPIA, PLCXD1, HAVCR2, SLC6A11, FN3K, LOC100506571, HOATZ, HOMER2, BDH1, TSSK6, GBP5, RPL30, IL38, RPL4, ZNF668, ARID5A, CSTF1, IFT140, LOC283887, CACNA1H, ATP5MJ, TFAP4, NCKIPSD, NDRG3,
SUFU, KLRF1, HAAO, PTK2B, GNLY, TSGA10IP, POLD3, KIF9, RPS6KL1, ACAP1, SLC33A2, FAM78A, HINT1, MLLT10, RAB3C, RELL2, HTN1, TEX264, ARHGAP4, DCAF4, KDM2B, LGALS12, AHRR, ERG, RNASE2,
ELANE, RNASE3, FAM117A, ITFG2, PLPBP, RRP8, GATB, METTL8, LETMD1, CAD, CASP4, FBL, LSM11, MED26, MSN, TCIRG1, USP28, FAM151A, ACCS, INO80C, SNHG29, IGHV2-5, MIR1915HG, PPP1R18, THAP8,
LRRC43, ZNF513, ZNF710, THOC6, PCDHAC1, RPL8, RGL4, DGKZ, NDUFV1, BIN1, SNHG11, MPIG6B, FAM30A, EEF1A1, MAFK, NCR1, FBXL6, CD44, KAT14, GPR146, LSMEM2, TRDV3, GMPR, GBGT1, CRYGD,
GRHPR, TSPAN32, ADGRG4, RASGEF1C, MBOAT7, KCNK16, STX10, GPD1L, CA7, LRRC37B, OGFOD3, RILPL2, CCS, ZMYND12, FCER1A, ZNF691, ZFAS1, ELF4, DEFB126, PTGER1, PRSS50, TMEM179B, SV2B, FLT3, SIGLEC1,
HADHA, FUT4, REEP4, BAHCC1, MAPT-AS1, ALG8, MYCN, STIMATE, ASB13, SLC2A5, XPO7, DPP7, SNHG6, TM7SF3, TRAV8-3, ALG3, LDB1, ECSCR, SPATC1, PITPNM2, ZDHHC8, ANGPT1, GPT, VPS35L, DPH5,
ZNF775, TNNC2, HIKESHI, GFI1B, CD300LF, MYO9B, TIMM8B, NKD2, HMG20A, STT3A, CABP2, CENPB, MKRN2, ZBED3, TMEM102, RNF130, LINC00304

Low expression (453):
ACSL3, BTG1, OSBPL11, NFE2L2, TMEM263, WSB2, DNAJC10, IGSF1, KIF1B, MMD, RAB23, KLHL27, SGO2, RMND5B, GCC2, PNPLA8, PHLPP2, DYNC1LI2, TMEM14A, GOLGA2, BBS4, ORMDL1, ZBTB41, ATMIN, CAPRIN2,
ZFYVE16, TMEM245, TNPO1, GCH1, UBXN2B, SAMD8, MCUB, SMC5, ABITRAM, PFKM, TTC8, ABI2, C2orf69, TTF1, HYCC2, SEC11C, IGF2R, CILK1, BAG3, SCFD1, NBEAL1, CD59, THAP6, GK5, PRB4,
TYW5, DNAJC25, SNX13, FKTN, GORAB, RPE, C1orf198, NEDD1, FMR1, PIK3C2A, GOLGA1, SURF1, SFXN1, STXBP4, KIF1C, IGLV1-40, NAA35, NT5DC1, KIF3A, MAGEF1, UBLCP1, CWC22, TRAK2, SNX24, BBS7,
ASNSD1, CRK, SF3B1, CCDC126, RABGAP1, AGFG1, LIG4, DMTF1, FBXO3, TRIP11, LCOR, STXBP1, MTERF2, ODR4, CUL3, ARFIP1, RBM18, AFG3L1P, BOD1L1, MAEL, HOMER1, ECT2, UBQLN1, LNPK, PGM3,
RCAN1, COPS8, GARRE1, OPTN, TUT7, GRPEL2, MSANTD2, CCDC186, SREK1, CAST, UGCG, LRP2BP, EML4, CREB1, PCGF5, PSMD1, MT1X, PKN2, TCEAL1, AP1G1, ATR, SP3, ARPC5L, TOP6BL, ETAA1,
ZBTB43, THAP5, DPY19L1, CLIP1, ACP6, DHX36, LIN7B, RLN1, MAPK6, ANKIB1, ARHGAP5, OAT, RBM41, AIG1, APOC1P1, ZC3H15, H2BC6, TIGD1, SEPTIN10, ATRX, MTX2, BCLAF3, ANXA5, RAD23B, CYSTM1,
SH3BP5, MFN1, MROH2A, PTAR1, RASA2, SPTLC1, AGL, TUFT1, JMY, RSRC2, AOPEP, CENPE, ANXA2P2, VPS50, AAGAB, YIPF6, PSMD7, MAP3K2, MAP4K5, EBNA1BP2, TTC14, ANKRD11, SNTB2, KRT10, KIF5B,
B4GALT4, TAX1BP1, TMTC3, CFAP54, GFPT1, TRIM32, RNF25, GOLGB1, SLC49A4, IFT43, ARL13B, TTC39C, FKBP14, TSPAN17, CIRSR, TP53TG1, WWP1, ZFP1, DNAJB14, PGM1, CCAR1, S100A10, DHX29, SESTD1, MIR3682,
ATP6V1D, SPPL2A, B9D1, IFT80, ADAT1, DNAAF6, SERGEF, USP47, ASH1L, TSC1, PDGFRB, AFF4, FLJ21369, RUFY3, CROT, EXT1, RLF, CLTC, CLTC-IT1, RBFOX2, RNF20, GAS2L3, PLS1, CAMSAP2, TMEM9,
NFAT5, ZNF638, ANXA2, USP53, NRBP2, CASK, SNX25, KTN1, SECISBP2L, PLEKHA3, UFSP2, SETX, GTF2H5, DEFB129, ATP11B, CFAP70, PPP1R26, RAPGEF2, SPAG1, SPAG9, ASNS, NIF3L1, COQ10B, WASHC4, GMFB,
HBE1, SLC41A1, CMC2, MAPK7, YIPF5, PHKG1, TIMM17A, SEC61B, G2E3, PRXL2C, CEP55, WDFY1, SMC6, WDR75, SEC62, RC3H2, CENPF, PSMB7, NPHP1, DGKH, ARMCX3, AMMECR1, KIAA0232, ARL6, PHIP,
HIVEP2, MFF, USP6, MIR22HG, NTMT1, LOC100506403, NUP35, SCYL2, PBK, UFL1, MED13, VPS54, TMEM237, FBXO16, COMMD8, NT5DC2, LYSET, FAM218A, TNRC6A, COPS9, TAF1B, ASPM, URB1-DT, E2F7, SUMO1,
ALDH3A2, IFT81, MORC4, PLEKHA8, NDUFS1, TOR1B, PIAS3, ABHD5, MED27, SLC44A1, GOLM1, KIF18A, SPMIP10, ACBD3, XRCC2, SLC36A4, PFN2, HABP4, RAB1A, SLC35B3, NSRP1, ZNF232, MELK, GEN1, IDH1,
WASL, RAPH1, NUMBL, PLEKHA1, RIF1, HMGB3, PECR, FBXW2, BBS10, GNAI3, SLC25A25, ELL2, TANK, TRIM45, COG6, KIF14, CEP350, LOC145474, CENPN, HSPA4L, PALS1, UHMK1, ZBTB38, CHM, GPAM,
CHUK, CEP290, ZC2HC1A, BLTP1, DCPH1, MAGI3, SMIM14, LTN1, SFMBT1, SPA17, FRMD6-AS1, AP1S3, VANGL2, SOAT1, SCRN3, LUC7L3, ANKRD50, PSMD12, CHIC1, FASTKD2, SMC2, HIBCH, POGLUT3, CCL16, ZBED8,
MED31, PTPDC1, XIAP, LANCL1, PRPSAP2, CLCN3, TCEAL4, NAGS, ANKRD1, ZNF12, ZFAND5, CCDC50, CLOCK, C16orf46, BEND7, PIP4K2C, ACMSD, PDE6C, LRRCC1, LIN7C, KRT10-AS1, H2BC5, EPB41L2, ABCA4, MFSD6,
TCEAL9, TUBB2A, TBC1D12, TPBG, SLC31A1, GLG1, GOLGA4, MOSMO, ABCC5, CSAD, SOCS4, MALAT1, NWD2, GNB5, ERGIC2, DEPDC1, UBA6, TMEM243, DUSP1, CDK5RAP2, NOL3, PIF1, NOP58, SNTA1, PON2,
RBM25, NDUFA8, TM2D3, SGCB, BTBD8, DOCK9, NEXN-AS1, TMEM106B, CRISP3, SLC71A2, UEVLD, CAMK2D, NAPEPLD, APBB2, TIGAR, EMC2, USP8, DMXL2, USP16, PBLD, RBAK, KCNV1, WIPI1, BCAS2, TMEM116,
SPOPL, KNL1, DESI2

Set: ME1
disease: hybridoma (Cell Line Ontology, CLO_0007654)
